Organism: Homo sapiens
Source: CellMarker 2.0
Tissue: Bone marrow
Condition: normal

Marker genes (5):
- IgD: experiment (PMID 23731328)
- CD40LG (CD40 ligand): experiment (PMID 23731328)
- CD19 (CD19 molecule): experiment (PMID 23731328)
- PTPRC (protein tyrosine phosphatase receptor type C): reported as CD45; experiment (PMID 23731328)
- MME (membrane metalloendopeptidase): reported as CD10; experiment (PMID 23731328)

Cell type: T2 (Transitional) B cell, Bone marrow
Cell Ontology: CL:0000959
Papers: Transitional B cell subsets in human bone marrow. Clinical and experimental immunology 2013 (PMID 23731328)
